BL449 (PPARGC1A)
Homo sapiens, Harmonizome dataset NURSA Protein Complexes

Set type: protein complex
Association: protein-protein complex associations by identification of protein in complex recovered using IP-MS
Measurement: protein complex by immuno-precipitation followed by mass spectrometry

Genes (109):
- AHNAK (AHNAK nucleoprotein)
- CCAR2 (cell cycle and apoptosis regulator 2)
- CD2BP2 (CD2 cytoplasmic tail binding protein 2)
- CLASP2 (cytoplasmic linker associated protein 2)
- CNOT1 (CCR4-NOT transcription complex subunit 1)
- DCD (dermcidin)
- DDX17 (DEAD-box helicase 17)
- DDX39A (DExD-box helicase 39A)
- DDX46 (DEAD-box helicase 46)
- DDX5 (DEAD-box helicase 5)
- DSP (desmoplakin)
- EEF1A1 (eukaryotic translation elongation factor 1 alpha 1)
- EEF1A2 (eukaryotic translation elongation factor 1 alpha 2)
- EIF4A2 (eukaryotic translation initiation factor 4A2)
- EPS8L3 (EPS8 signaling adaptor L3)
- EXOSC10 (exosome component 10)
- FHL3 (four and a half LIM domains 3)
- FRMD4A (FERM domain containing 4A)
- GCN1 (GCN1 activator of EIF2AK4)
- GSE1 (Gse1 coiled-coil protein)
- HDAC1 (histone deacetylase 1)
- HDAC2 (histone deacetylase 2)
- HLTF (helicase like transcription factor)
- HMG20A (high mobility group 20A)
- HMG20B (high mobility group 20B)
- HNRNPK (heterogeneous nuclear ribonucleoprotein K)
- HNRNPM (heterogeneous nuclear ribonucleoprotein M)
- HNRNPU (heterogeneous nuclear ribonucleoprotein U)
- HSP90AA1 (heat shock protein 90 alpha family class A member 1)
- HSP90AB1 (heat shock protein 90 alpha family class B member 1)
- HSPA1B (heat shock protein family A (Hsp70) member 1B)
- HSPA1L (heat shock protein family A (Hsp70) member 1 like)
- HSPA2 (heat shock protein family A (Hsp70) member 2)
- HSPA5 (heat shock protein family A (Hsp70) member 5)
- HSPA6 (heat shock protein family A (Hsp70) member 6)
- HSPA8 (heat shock protein family A (Hsp70) member 8)
- HSPB1 (heat shock protein family B (small) member 1)
- HSPD1 (heat shock protein family D (Hsp60) member 1)
- INTS1 (integrator complex subunit 1)
- KDM1A (lysine demethylase 1A)
- KIF14 (kinesin family member 14)
- KIFC1 (kinesin family member C1)
- LMNA (lamin A/C)
- LOC391722
- LOC441086
- MATR3 (matrin 3)
- MSH6 (mutS homolog 6)
- MYH6 (myosin heavy chain 6)
- MYL6 (myosin light chain 6)
- MYO18A (myosin XVIIIA)
- MYO18B (myosin XVIIIB)
- NMNAT1 (nicotinamide nucleotide adenylyltransferase 1)
- NOLC1 (nucleolar and coiled-body phosphoprotein 1)
- NONO (non-POU domain containing octamer binding)
- NPM1 (nucleophosmin 1)
- NSF (N-ethylmaleimide sensitive factor, vesicle fusing ATPase)
- NUCLEOLIN (nucleolin multifunctional protein)
- NUMA1 (nuclear mitotic apparatus protein 1)
- OPALIN (oligodendrocytic myelin paranodal and inner loop protein)
- PARD3 (par-3 family cell polarity regulator)
- PARP1 (poly(ADP-ribose) polymerase 1)
- PCBP1 (poly(rC) binding protein 1)
- PCBP2 (poly(rC) binding protein 2)
- PCDHB9 (protocadherin beta 9)
- PCMTD1 (protein-L-isoaspartate (D-aspartate) O-methyltransferase domain containing 1)
- PDCD4 (programmed cell death 4)
- PDE4DIP (phosphodiesterase 4D interacting protein)
- PFKP (phosphofructokinase, platelet)
- PHF21A (PHD finger protein 21A)
- PLEKHG4B (pleckstrin homology and RhoGEF domain containing G4B)
- PLOD1 (procollagen-lysine,2-oxoglutarate 5-dioxygenase 1)
- PLOD2 (procollagen-lysine,2-oxoglutarate 5-dioxygenase 2)
- PLOD3 (procollagen-lysine,2-oxoglutarate 5-dioxygenase 3)
- POLR1A (RNA polymerase I subunit A)
- POLR2A (RNA polymerase II subunit A)
- POLR2B (RNA polymerase II subunit B)
- POLR2C (RNA polymerase II subunit C)
- POLR2E (RNA polymerase II, I and III subunit E)
- PRPF6 (pre-mRNA processing factor 6)
- PRPF8 (pre-mRNA processing factor 8)
- PSME3 (proteasome activator subunit 3)
- RACGAP1 (Rac GTPase activating protein 1)
- RANGAP1 (Ran GTPase activating protein 1)
- RBM25 (RNA binding motif protein 25)
- RCOR1 (REST corepressor 1)
- RFC3 (replication factor C subunit 3)
- RPL10A (ribosomal protein L10a)
- RPL11 (ribosomal protein L11)
- RPL14 (ribosomal protein L14)
- RPL8 (ribosomal protein L8)
- RPLP0 (ribosomal protein lateral stalk subunit P0)
- RPS8 (ribosomal protein S8)
- RUVBL1 (RuvB like AAA ATPase 1)
- RUVBL2 (RuvB like AAA ATPase 2)
- SMARCC2 (SWI/SNF related BAF chromatin remodeling complex subunit C2)
- SMARCD2 (SWI/SNF related BAF chromatin remodeling complex subunit D2)
- SMC3 (structural maintenance of chromosomes 3)
- TCOF1 (treacle ribosome biogenesis factor 1)
- TOP1 (DNA topoisomerase I)
- TOP2A (DNA topoisomerase II alpha)
- TOP2B (DNA topoisomerase II beta)
- TUBA1C (tubulin alpha 1c)
- TUBA3E (tubulin alpha 3e)
- TUBB (tubulin beta class I)
- TUBB2A (tubulin beta 2A class IIa)
- TUBB4B (tubulin beta 4B class IVb)
- TUBB6 (tubulin beta 6 class V)
- U2AF1 (U2 small nuclear RNA auxiliary factor 1)
- VIM (vimentin)
